heart valve formation (GO:0003188)
Danio rerio, FishEnrichr library GO Biological Process GeneRIF Predicted zscore

Set type: genes predicted for the term from their co-expression with genes already linked to it

Genes (85):
- adgra2 (adhesion G protein-coupled receptor A2)
- apln (apelin)
- aqp8a.1 (aquaporin 8a, tandem duplicate 1)
- atf6 (activating transcription factor 6)
- bmp10 (bone morphogenetic protein 10)
- boc (BOC cell adhesion associated, oncogene regulated)
- cav1 (caveolin 1)
- ccdc80 (coiled-coil domain containing 80)
- cdh2 (cadherin 2, type 1, N-cadherin (neuronal))
- cdh5 (cadherin 5)
- cdon (cell adhesion associated, oncogene regulated)
- col12a1a (collagen, type XII, alpha 1a)
- col18a1a (collagen type XVIII alpha 1 chain a)
- crb3a (crumbs cell polarity complex component 3a)
- creb3l2 (cAMP responsive element binding protein 3 like 2)
- cyp26b1 (cytochrome P450 family 26 subfamily B member 1)
- dlx1a (distal-less homeobox 1a)
- dlx2a (distal-less homeobox 2a)
- dlx5a (distal-less homeobox 5a)
- dusp6 (dual specificity phosphatase 6)
- dysf (dysferlin, limb girdle muscular dystrophy 2B (autosomal recessive))
- ednraa (endothelin receptor type Aa)
- eng (endoglin)
- epas1b (endothelial PAS domain protein 1b)
- f10 (coagulation factor X)
- fgfr2 (fibroblast growth factor receptor 2)
- fli1 (Fli-1 proto-oncogene, ETS transcription factor)
- flt1 (fms related receptor tyrosine kinase 1)
- foxc1a (forkhead box C1a)
- foxc1b (forkhead box C1b)
- foxo4 (forkhead box O4)
- fzd2 (frizzled class receptor 2)
- gas6 (growth arrest specific 6)
- gbx2 (gastrulation brain homeobox 2)
- gna12a (G protein subunit alpha 12a)
- gsk3ba (glycogen synthase kinase 3 beta, genome duplicate a)
- hapln1a (hyaluronan and proteoglycan link protein 1a)
- hes1 (hes family bHLH transcription factor 1)
- hey1 (hes related family bHLH transcription factor with YRPW motif 1)
- hgfa (hepatocyte growth factor a)
- hspg2 (heparan sulfate proteoglycan 2)
- igf2b (insulin like growth factor 2b)
- il6st (interleukin 6 cytokine family signal transduce)
- itgb1a (integrin subunit beta 1a)
- jam3b (junctional adhesion molecule 3b)
- kdm6ba (lysine demethylase 6Ba)
- kdr (kinase insert domain receptor (a type III receptor tyrosine kinase))
- kdrl (kinase insert domain receptor like)
- lrp5 (low density lipoprotein receptor-related protein 5)
- ltbp3 (latent transforming growth factor beta binding protein 3)
- macf1a (microtubule actin crosslinking factor 1a)
- mdka (midkine a)
- meis1b (Meis homeobox 1 b)
- mmp14b (matrix metallopeptidase 14b (membrane-inserted))
- mmp15a (matrix metallopeptidase 15a)
- msna (moesin a)
- myh10 (myosin, heavy chain 10, non-muscle)
- myh11a (myosin, heavy chain 11a, smooth muscle)
- myo1b (myosin IB)
- myo1cb (myosin Ic, paralog b)
- notch1b (notch receptor 1b)
- notch3 (notch receptor 3)
- nr2f2 (nuclear receptor subfamily 2, group F, member 2)
- pdgfra (platelet-derived growth factor receptor, alpha polypeptide)
- pdgfrb (platelet-derived growth factor receptor, beta polypeptide)
- pkd2 (polycystic kidney disease 2)
- plod1a (procollagen-lysine, 2-oxoglutarate 5-dioxygenase 1a)
- quob (quattro b)
- rhoua (ras homolog family member Ua)
- robo4 (roundabout, axon guidance receptor, homolog 4 (Drosophila))
- s1pr1 (sphingosine-1-phosphate receptor 1)
- shox (shox homeobox)
- six1b (SIX homeobox 1b)
- slit3 (slit homolog 3 (Drosophila))
- sox18 (SRY-box transcription factor 18)
- spns2 (SPNS lysolipid transporter 2, sphingosine-1-phosphate)
- spry4 (sprouty homolog 4 (Drosophila))
- srgap2 (SLIT-ROBO Rho GTPase activating protein 2)
- tgfb3 (transforming growth factor, beta 3)
- tie1 (tyrosine kinase with immunoglobulin-like and EGF-like domains 1)
- tpm4a (tropomyosin 4a)
- trpv4 (transient receptor potential cation channel, subfamily V, member 4)
- vclb (vinculin b)
- vgll4b (vestigial-like family member 4b)
- yap1 (Yes1 associated transcriptional regulator)
